abnormality of the lymphatic system
Homo sapiens, Harmonizome dataset HPO Gene-Disease Associations

Link: http://compbio.charite.de/hpoweb/showterm?id=HP:0100763
Set type: phenotype
Association: gene-phenotype associations by mapping disease genes to disease phenotypes
Measurement: association by data aggregation

Genes (358):
BIRC3 APOA1 IDH1 RIT1 SUMF1 CD81 IL23R NEK8 NCF4 CDAN1 LIPA DHCR24 EPG5 RNASEH2C ARVCF RBM8A SLC29A3 MC1R MAP2K2 PDGFRA ANTXR2 LMNA TMEM216 SEMA3E PTPN11
FREM2 HPGD CLDN1 PSAP FAH ALAS2 LBR GPC3 CTSK ZAP70 IL2RA HIRA FAT4 IDH2 IL1RN APOC2 LYZ MKS1 BPGM POT1 IRF8 FOXF1 HSD3B7 STAT4 FERMT3
HMGA2 TTC7A RNASEH2A PRKCD STRA6 MYD88 VPS13A INPP5E SLC7A7 AGA MPL FGB C4A F5 HYLS1 ESCO2 UNC13D FGFR2 CYBA GDF1 ATP8B1 SLC17A5 LPIN2 CASP8 DOLK
CDIN1 IDS GNS UNG NOD2 TET2 NCF1 GP1BB DNASE1L3 CEP290 NHP2 NDE1 MEFV GPC4 RPGRIP1 GPD1 TNFSF12 POU6F2 CCND1 HK1 TSC1 WRAP53 CCDC39 APOE TCTN2
MCM4 FAM111A KCNAB2 HLA-B GUSB CTNS ERCC8 PSMB8 NPC1 PHYH CD19 STXBP2 INPPL1 CAVIN1 ABCB4 ATRX ITCH B9D1 TLR4 GFI1B GALE ABCB11 LIG4 NOTCH2 MALT1
DIS3L2 SLC4A1 SOX18 SOX10 NPHP3 RTEL1 SEC23B HBG2 TALDO1 PHKG2 RBCK1 H19 BCL2 A2ML1 PIGM PKHD1 WIPF1 BCL11A SOS1 TREX1 SH2B3 ABCG5 BCL6 IFIH1 RHBDF2
BRAF PIK3CA USB1 SP110 TPI1 CARD11 HFE PEX7 CYBB RAG1 GLB1 ADA2 PNP NEU1 DNAI1 NOTCH1 SGSH PTPN22 RAG2 FASLG RMRP SKI RAF1 IL2RG ABCA1
CTC1 MYCN UMPS FRAS1 ALDOA TP53 GABRD G6PC3 KLF1 HGSNAT PIK3CD FGG PRDM16 IDUA TP63 ZIC3 TCIRG1 MS4A1 ACP5 CD27 MVK STX11 FAS GRIP1 KAT6B
ABCG8 WDPCP VPS45 AKR1D1 SLC39A4 SMPD1 NAGLU JAK3 BTK TSC2 PRF1 ACVR2B CASP10 DHCR7 HBA2 ABCD3 WT1 FUCA1 RPSA KRAS PEX2 CDKN2B PTH1R CTSA RAB27A
EWSR1 IL6 POLR1C JAK2 HBB AGPAT2 CDK4 FOXP1 TNFSF11 IL12RB2 GBA1 GBE1 VHL RAB23 STIM1 TBXAS1 COX4I2 TNFRSF1A LPL RPGRIP1L ARSB SC5D ADA HEXB CD40LG
ERCC6 THPO MMUT NBN RARB PEPD CALR ATM FGA GNE BTD HBG1 GPI DCLRE1C WNT3 TINF2 OCLN CD40 MAN2B1 GATA1 ALMS1 NBEAL2 TMEM231 PIEZO1 LYST
SH2D1A IGHV4-34 WAS BSCL2 COL18A1 AK2 IFT172 XIAP NFKB2 DKC1 TGFB1 MIF CDKN2D DGUOK CASR STEAP3 FMO3 IRAK4 GAA PTEN ITK GP1BA LEMD3 CC2D2A CYP7B1
IL10 FOXP3 CDKN2A PEX5 CAV1 SLCO2A1 TBX1 AICDA PTPRC SNX10 ICOS POLR1D AIRE FLT4 NLRP3 TRAC IL7R HBA1 TERT CSF3R DPM1 CCBE1 ELANE GNPTAB NRAS
ANK1 GATA2 NCF2 COMT TCOF1 ASAH1 TNFRSF13B AP3B1 TMEM67 PKLR TNFRSF13C SCARB2 ALG1 CHD7 OTC LCAT LRBA PSTPIP1 UROS HLA-DRB1 CR2 CA2 NF1 CLCN7 NPC2
COG4 NOP10 AKT1 B9D2 CPOX UFD1 TERC PORCN
